Organism: Homo sapiens
Source: ChEA3 tissue library, muscle
Content: genes co-expressed with the factor in samples of this tissue

Co-expressed genes (300):
ARMC1, OTUD6B, SLC25A46, PLEKHF2, SPAST, ATG5, POLR2M, RMP64, ABRAXAS2, RNF139, IBTK, TSN, BMI1, CAPZA2, ATF1, KRR1, GTF2A1, C2orf69, URI1, ASNSD1, SNX4, ALKBH8, YME1L1, ABHD10, FASTKD2,
DCTN4, UFL1, FBXO28, OXR1, CUL2, ZFP91, DR1, TRAPPC13, FOXN2, RAD17, PYROXD1, RBM27, RCHY1, NEDD1, FBXL5, CHUK, LMBRD2, TSNAX, ZFP1, ZNF501, BNIP2, ZNF304, SNRNP48, RABL3, STYX,
FBXL3, AGGF1, TIGD7, RRM2B, BIVM, ASF1A, MTMR6, FAM114A2, ZBTB14, ABCD3, DCK, CEP20, PLAA, DNAJA2, NAA30, GTF2E1, MMADHC, ZNF658, UCHL5, ZNF770, TOMM70, RPAP3, MAPK6, HCFC2, TRMT13,
TBK1, ZNF45, PTER, PDIK1L, NADK2, MSANTD4, NUDT12, NAA50, COPS2, ZBTB41, COPS4, RNF6, CBR4, EIF2S1, APPL1, MYNN, DPP8, ZNF112, MAT2B, TRUB1, PIGN, TRAPPC6B, GABPA, CNOT7, EEF1AKMT2,
CARNMT1, HBS1L, SLC30A9, PSMC6, GNPDA2, BAG5, EIF2A, ATMIN, SKIC3, NOC3L, BLOC1S5, CRNKL1, NBN, MED7, RWDD4, FBXO45, WAPL, ZFP62, ZCCHC10, MICU2, MRPL50, TSLIG2, MRPS35, CUL5, IPO7,
PPP1CB, LYRM2, PCGF6, DCUN1D1, UHMK1, SMIM13, ZNF569, IMPACT, BCAP29, TCAIM, PPP6C, ZNF184, ZNF879, ACBD5, TRAPPC11, ZNF25, VBP1, MRPS27, PALS1, STRADB, TADA1, GIN1, ZNF443, CHMP2B, CEP70,
LAMP2, COX11, ZNF502, THAP12, MRPL19, ARL5A, PPP2R3C, KBTBD7, RPS6KC1, MTREX, ZNF180, PNPLA8, CMTR2, MOB4, ARMC8, TRAPPC8, FYTTD1, ZFAND6, DHX29, MIS12, MED21, RINT1, ZBTB24, POLR1F, SEPSECS,
FASTKD3, CCDC43, AP4E1, MARCHF7, RANBP6, ZW10, GUF1, ZNF420, ARL14EP, LIN7C, NKAPD1, COPS3, ETAA1, KRIT1, RB1, PSMC2, KLHL28, MTERF3, RAP2A, GPBP1, OPA1, PTP4A2, ZNF510, TTC27, AP5M1,
OSGEPL1, CCDC126, ARHGAP12, MIER3, PRKRA, ZNF614, SMU1, VPS50, AGPAT5, LIN54, NT5C3A, NUP54, SOCS6, RAB10, KLHDC10, TRMT10C, SHOC2, PEX13, EPC2, EIF5, PGGT1B, RBM18, PIK3CA, CDC37L1, ZNF252P,
ACTR6, RBAK, POLR2B, UMAD1, C5orf22, ZNF461, KLHL20, RNF170, MRPS10, ZDHHC2, POLR3F, CCNG1, RPS6KB1, OLA1, PEX3, KLHL8, SNX13, CHM, TFAM, C18ORF21, ABHD17B, OMA1, DDX1, MRPL35, CUL3,
THAP9, RRN3, WDCP, ING3, GNPAT, TAF9B, RPRD1A, BROX, G3BP1, NAA35, ZBTB26, AFTPH, HELQ, BLTP3B, RB1CC1, BRAP, CCDC25, SLC35F5, ZNF658B, EBAG9, MFN1, MFAP3, HBP1, NCK1, KLHL27,
ISCA1, BRCC3, FAABTP, PMPCB, CLDN12, UBA2, SBDS, ZNF181, EMC2, NDFIP2, LMBRD1, RNF11, SCCPDH, GPN3, OSGIN2, BTBD1, GTPBP8, GRPEL2, ZZZ3, CEBPZ, CBLL1, LAMTOR3, MTFR1, RNF13, FBXO3

Transcription factor: ZBTB6 (zinc finger and BTB domain containing 6)
